Organism: Homo sapiens
Source: DrugCentral

Targets (5):
- P4HA1 (prolyl 4-hydroxylase subunit alpha 1): enzyme
- SLC23A1 (solute carrier family 23 member 1): transporter
- TYR (tyrosinase): pIC50 4.49; enzyme
- SLC23A2 (solute carrier family 23 member 2): transporter
- PLOD1 (procollagen-lysine,2-oxoglutarate 5-dioxygenase 1): enzyme

Compound: ascorbic acid
